Organism: Xenopus tropicalis
Source: Alliance of Genome Resources disease annotations
Evidence codes: IEA electronic annotation

Associated genes (1):
- ift43 (intraflagellar transport 43): implicated via orthology, IEA based on IFT43 (Hsa)

Disease: short-rib thoracic dysplasia 18 with polydactyly
An asphyxiating thoracic dystrophy that has material basis in homozygous mutation in the IFT43 gene on chromosome 14q24.
Identifier: DOID:0080293
Synonyms: SRTD18
Parent terms: is a asphyxiating thoracic dystrophy; is a autosomal recessive disease
